Transcription factor: BAZ2A (bromodomain adjacent to zinc finger domain 2A)
Species: Homo sapiens
Database: ChEA3 tissue library, colon
Content: genes co-expressed with the factor in samples of this tissue

Co-expressed genes (300):
SRCAP MED12 KMT2D SRRM2 ARID1A NCOA6 SMG7 ANKRD52 EP400 PHF8 PLAGL2 EP300 WASF2 POM121 DCAF7 BRD4 CREBBP SREBF2 SETD1B PRRC2B POLR2A MAML1 ZNF592 PRR12 GBF1
LENG8 NUP214 PATL1 SF3A1 CIC CMIP ATXN2L SPEN RERE BCL9 KMT2B SCAF4 PRRC2A SMARCC2 RNF44 TET3 ELF4 CTDSP2 PHF2 SEC16A HCFC1 TGOLN2 CNOT3 ZFAND3 RBM33
SETD5 GTPBP1 DVL3 MBD6 FAM156A ZNF384 SF1 KDM2A TLE3 ENTPD4 BCORL1 POM121C AP2A2 RANBP10 TMEM94 ATP2A2 ANKHD1-EIF4EBP3 DIAPH1 NCOR2 TM9SF4 GPATCH8 IGF2R MADD GSE1 ITPR3
DOT1L CAMTA2 KSR1 FLII SYNGAP1 SMG6 STX16 MSL1 HNRNPUL1 PAK2 RAI1 RAPGEF1 BCL9L LASP1 BRPF3 ARHGAP17 ZMYND8 SMARCD1 ACIN1 ATN1 SON CABIN1 SHROOM2 NOL4L KMT2E
GNB1 BAG6 MT-ND5 NECTIN1 DCAF5 PXN POGZ MYO9B CCDC97 MLLT6 PLCG1 TAF4 MINK1 ZMIZ1 SYNRG CCDC88C MARF1 PRKACA ATF7 RP4-816N1.8 PHF12 CSNK1D SEPTIN9 HECTD4 SETD1A
DENND4B RNF38 MAU2 CLCN6 GANAB ARHGEF11 ATP11A KIF21B DENND1A DIP2A IQSEC1 CPSF7 SAMD4B MECP2 GATAD2B ACTR2 UBQLN2 PHF21A PBX2 NFE2L1 KMT2A ATXN1L DNHD1 LARP1 BRD3
TRIM25 GRIPAP1 FBRS TEP1 PHC1 FUS MDC1 ANKRD11 FNBP4 PPP3R1 CBL SOS1 WDTC1 GAB2 HNRNPA3 FOXJ2 ZNF609 AP3D1 RAVER1 PRAG1 RAB39B PTPN23 GOLGA8A MT-ND4 WNK1
LRRFIP1 FOXP4 NPEPPS ZMIZ2 ARHGEF7 SLC35E2B TRIB2 CRTC1 STIM1 TMEM131 PAN2 FOXJ3 JARID2 SMARCA4 PCBP1 MED15 YLPM1 WDR26 DNAH1 KIAA1671 EXOC7 UBE2R2 IGSF3 IGF2BP2 N4BP1
NOTCH1 PCNX3 MAPK8IP3 NUMB ZNF385A TTYH3 TRRAP SLC23A2 HUWE1 RELA GGA3 PACS1 ASXL2 LRCH4 FBXO11 PITPNA TNRC18 HNRNPUL2-BSCL2 INPPL1 ANKHD1 MGRN1 H3P6 CCDC120 SUFU ZNF217
OTUD5 NBEAL2 PIK3C2B GPR107 RGP1 SUSD6 RP11-311P8.2 DENND5A SKI CLSTN3 FAM222B TPCN1 KIAA1217 PRRC2C SPRED2 TRANK1 PRKD2 AC093162.5 DROSHA TTC31 PRPF8 BICRAL PRDM2 RFX7 CIZ1
ARAP1 RPRD2 CTNND1 AKAP17A HDAC6 MRTFA MED24 PABPC1 VPS39 ARHGEF2 TBC1D25 RNF213 TNIP1 TBC1D9 ATF6B GOLGA8B PI4KAP2 CUL7 SNRNP200 SLC9A8 FAM193A SMAD3 HDAC7 UBR4 IKZF4
MTSS1 HTT NDST1 TAB2 SSH2 HNRNPH3 PHC1P1 MYO18A PHC2 SIN3B RP11-206L10.2 SEC14L1 SH3BP2 KDM3A RP11-384K6.6 ARHGAP27 MZF1 PUM2 ZNF76 ASXL1 STRADA KANSL1 ZC3H4 GSK3A PTPN12
